Prostatic Neoplasms
Homo sapiens, Enrichr library PhenGenI Association 2021

Set type: genes mapped to variants associated with a trait
Resource: https://www.ncbi.nlm.nih.gov/gap/phegeni

Genes (528):
ABLIM1, ABLIM2, ACOXL, ACTBL2, ACTL8, ACTRT1, ADAM20P1, ADGRB3, ADGRE1, ADGRE4P, ADNP, AFM, AGAP7P, AICDA, AIPL1, AK5, AKAP8P1, AKIRIN2, AMIGO2, ANK1, ANK2, ANXA13, AOPEP, AQP7P4, AR,
ARHGAP12, ARMC2, ASCL2, ASS1P11, ASS1P5, ATP10A, ATP11A, ATP5MGP2, ATP6V1G1P7, ATP8A2, ATP9B, ATXN2, BABAM1, BAIAP2L1, BIK, BMS1P9, BOD1, BRAP, BRCA2, BRWD3, BTF3P14, C10orf143, C10orf90, C16orf78, CAAP1,
CASC11, CASC15, CASC17, CASC8, CBLN1, CCAT1, CCAT2, CCDC178, CCDC80, CCHCR1, CCT4P2, CD180, CD200R1L, CDKN2A-AS1, CDKN2B-AS1, CELA2A, CENPF, CENPVL3, CEP152, CETN1, CHL1-AS1, CHMP5, CHRNA1, CLDN1, CLDN11,
CLEC4D, CLEC4E, CLLU1, CLMP, CLVS2, CMKLR1, CNNM3, CNTN6, CNTNAP5, COL21A1, COL6A3, COLEC12, CRACD, CRBN, CSMD1, CST5, CSTP1, CTBP2, CTDP1, CTDSPL, CTNNA3, CWC22, DAB2IP, DCAF8L1, DELEC1,
DGKK, DIO3OS, DLC1, DLGAP1-AS5, DMAC1, DMRT1, DNAH12, DNAH5, DNAJA1P4, DNAJC25, DOCK1, DPF1, DUSP10, DYSF, EBF2, EEF1GP5, EEFSEC, EHBP1, EIF3IP1, ELAPOR1, ELAVL2, ELK3, ELOCP3, EMILIN2, EPHA10,
ERLIN1, ERVFRD-3, ESR2, EVC, EYA1, EYS, EZHIP, FAM149B1P1, FAR1P1, FARP2, FAT1P1, FBN2, FCHO2, FERD3L, FERMT2, FGF10, FGFR2, FHIT, FICD, FLJ33581, FLJ40194, FLVCR1, FLVCR2, FOXP4, FRK,
FRY, FSHR, FSTL5, FXYD4, GARIN3P1, GATA5, GBA1LP, GGCX, GIMAP8, GINS3, GJB1, GLI2, GLUD1P5, GLULP5, GOLPH3L, GPR165P, GRHL1, GSTT2B, H2AP, H3P6, HAPLN1, HCG26P3, HCG4P7, HEPH, HIGD1AP18,
HISLA, HIVEP1, HLA-F, HLA-F-AS1, HMGB1P22, HMGN2P32, HNF1B, HNRNPA1P36, HNRNPA1P4, HNRNPA1P67, HNRNPUP1, HPRT1P2, HSP90AB7P, HSPA9P1, HTR3B, HTT, IFI27L2, IGSF21, IMP3, IMP3P1, INHBA, INSC, INSYN1, IRS2, IRX1,
IRX4-DT, ITGA6, ITGB7, JAZF1, KCND3, KCNG2, KCNH1, KCNK10, KCNN3, KDM3B, KIF13A, KIF1A, KLF8P1, KLHL13, KLHL8, KLK15, KLK2, KLK3, KRT18P27, KRT78, KRT8, KRT8P2, L3MBTL3, LARP7P4, LBH,
LCLAT1, LDAH, LEFTY1, LILRA5, LINC00029, LINC00111, LINC00347, LINC00381, LINC00421, LINC00474, LINC00506, LINC00581, LINC00709, LINC01020, LINC01029, LINC01056, LINC01152, LINC01153, LINC01163, LINC01247, LINC01266, LINC02694, LINC02903, LINC02915, LMO7,
LMTK2, LOC100420587, LOC101927040, LOC101927066, LOC101927619, LOC101928075, LOC101928174, LOC101929154, LOC101929468, LOC102724596, LOC338694, LOC63930, LOC728114, LRATD2, LRFN2, LRP1B, LRRC37A5P, LUZP2, MAGEB18, MAP3K1, MARCHF8, MATN1, MCPH1, MDM4, MECOM,
MEG9, MGMT, MIF, MINAR1, MIR1302-7, MIR3164, MIR3605, MIR365A, MIR4297, MIR4319, MIR4472-1, MIR4493, MIR4686, MIR4693, MIR4752, MIR4795, MIR5708, MIR6129, MIR6134, MIR6808, MIR6870, MIR7515, MIR8056, MIR99AHG, MLPH,
MMADHC, MMP7, MN1, MOB3B, MROH7-TTC4, MS4A5, MSMB, MSX1, MTND1P36, MTX1, MXRA8, MYEOV, MYO6, NAALADL2, NAT2, NDE1P1, NEBL, NEDD9, NEK10, NFX1, NKX3-1, NLGN3, NMNAT1P3, NOL10, NOTCH4,
NRAD1, NRDC, NUDT11, NUMBL, NYAP2, OPCML, OPHN1, OR7E108P, OSMR-DT, OTOL1, OTX1, PARN, PARP4P2, PCAT1, PCAT19, PDE4A, PDLIM5, PES1P1, PEX14, PGAM1P1, PGBD3P2, PHLPP2, PIP4K2A, PIRAT1, PKD1L3,
PKHD1, PKIA, PLEKHA7, PLEKHG7, PNPLA10P, POLR1F, POM121L3P, PPATP1, PPFIBP2, PPIAP14, PPP1R14A, PPP4R4, PRKCI, PRNCR1, PRPH, PSD3, PSTPIP2, PTCHD1-AS, PTGFRN, PTPRC, PTPRD, PTPRM, PTPRU, PYCR2, QRSL1P2,
RAD23B, RAD51B, RALY, RASA1, RASGEF1A, RBBP8NL, RBMS3, RBPJ, RCC2P7, RFX6, RGS17, RMDN2, RMST, RN7SKP10, RNA5SP144, RNA5SP208, RNA5SP325, RNA5SP326, RNA5SP87, RNASE9, RNU6-66P, RNU6ATAC5P, RNU7-89P, ROBO2, ROBO4,
RPL15P22, RPL17P25, RPL17P6, RPL21P43, RPL21P55, RPL23AP38, RPL23AP54, RPL23AP59, RPL23AP61, RPL23P5, RPL26P19, RPL27P5, RPL28P3, RPL29P13, RPL31P55, RPL36AP25, RPL7P41, RPP40P1, RPS23P5, RPS25P10, RPS26P30, RPS26P51, RPS2P1, RPS2P27, RPS2P38,
RPSAP35, SACK1F, SALL3, SCHLAP1, SEMA6D, SEPTIN2P1, SETP8, SGCD, SGCZ, SH2B3, SHROOM2, SIDT1, SIGLEC15, SINHCAFP3, SIX1, SIX4, SKIL, SLC10A2, SLC14A2, SLC22A1, SLC22A2, SLC22A3, SLC27A6, SLC38A4, SLC41A1,
SLC7A3, SLC8A1, SLC8A1-AS1, SLC9C2, SMCHD1, SMIM2-AS1, SMIM20, SMYD3, SNUPN, SOX6, SPACA1, SPATA16, SPHKAP, SQOR, SRRM1P1, STX18-AS1, SUCLG2, SUGCT, SUMF1, SYK, SYTL5, TANC1, TAS2R2, TBC1D21, TBX1,
TBX5, TDRD15, TECRP1, TENT5A, TERT, TEX11, THADA, THAP12P2, THUMPD2, TLR12P, TMEM114, TMEM171, TMEM178A, TMPRSS2, TMTC2, TNC, TNRC6B, TNS3, TOMM22P6, TPBG, TPD52, TRAM1L1, TRC-GCA5-1, TRD-GTC2-6, TRE-CTC9-1,
TRIM8, TRPC7, TSEN2, TSN, TTC4, TTC7A, TUBA1C, UBE3A, UBE3D, UNC5CL, UPF2, USH2A, VAC14, VAMP8, VASH2, VGLL3, VPS53, VTI1A, VWDE, XAGE3, XKR9, XPOTP1, YWHAZP5, ZBTB38, ZC4H2,
ZGPAT, ZNF280B, ZNF652
